IDG Drug Targets 2022
Organism: Homo sapiens
Source: Enrichr
Each entry lists protein targets of a drug or compound.

RET, LTK, NTRK1, FLT3, AXL, ROS1, MERTK, ALK (Gilteritinib)
FECH, KDR, BRAF, KRAS, ARAF, RAF1 (Vemurafenib)
FGFR1, KDR, FGFR4, FGFR3, FGFR2 (Erdafitinib)
PTGFR, PTGER1, TBXA2R, PTGDR2, PTGIR, PTGER2, PTGER3, PTGDR (Laropiprant)
ADRA1D, ADRA2C, ADRA1B, ADRA2B, ADRA1A, ADRA2A (Tiamenidine)
NAPRT, ASIC3, GGT1, PTGS1, PTGS2 (Acetylsalicylic Acid)
S1PR2, S1PR1, S1PR4, S1PR3, S1PR5 (Ozanimod)
FXYD2, ATP1A4, ATP1A3, ATP1A2, ATP1B3, ATP1A1, ATP1B2, ATP1B1 (Deslanoside)
NRAS, FNTB, FNTA, HRAS, KRAS (Lonafarnib)
EGLN2, EGLN1, EGLN3, OGFOD1, HIF1AN, VEGFA (Vadadustat)
TEC, BLK, LCK, ERBB4, ERBB2, TXK, BTK, BMX (Tirabrutinib Hydrochloride)
ROCK2, JAK3, TYK2, JAK1, JAK2 (Delgocitinib)
PIK3CB, PIK3CA, PIK3CD, CSNK1E, PIK3CG (Umbralisib)
AR, STS, PGR, ESR1, CYP2C19, SLC6A4 (Tibolone)
CHRND, CHRNA1, CHRNE, CHRNG, CHRNB1 (Rapacuronium)
HRH1, DRD1, DRD2, DRD4, DRD5 (Phenyltoloxamine)
GRIN3A, ACHE, BCHE, CHRM1, CHRM2, SLC22A1 (Profenamine)
FABP2, PPARA, LPL, PPARG, HMGCR, PPARD, FABP1 (Bezafibrate)
